# bone mineral density (hip)

Organism: Homo sapiens
Source: Harmonizome dataset GAD Gene-Disease Associations
Set type: disease
Association: gene-disease associations curated from genetic association studies
Measurement: genetic association by data aggregation from genome-wide association and other genetic association studies

disease cluster belonging to disease group metabolic (Genetic Association Database)

Genes (18):
ARHGAP1, CCDC170, CRHR1, CTNNB1, ESR1, FOXL1, HDAC5, HROB, LRP4, MEF2C, MEPE, SOST, SOX6, TNFRSF11A, TNFRSF11B, TNFSF11, WLS, ZBTB40
